# Pancreatic cysts

Organism: Homo sapiens
Source: Human Phenotype Ontology gene annotations

A cyst of the pancreas that possess a lining of mucous epithelium.

Genes with this phenotype in their diseases (37):
- CC2D2A (coiled-coil and C2 domain containing 2A): Meckel syndrome (ORPHA:564, occasional)
- TMEM237 (transmembrane protein 237): Meckel syndrome (ORPHA:564, occasional)
- BICC1 (BicC family RNA binding protein 1): Autosomal dominant polycystic kidney disease (ORPHA:730, occasional)
- MKS1 (MKS transition zone complex subunit 1): Meckel syndrome (ORPHA:564, occasional)
- GANAB (glucosidase II alpha subunit): Autosomal dominant polycystic kidney disease (ORPHA:730, occasional)
- B9D2 (B9 domain containing 2): Meckel syndrome (ORPHA:564, occasional)
- PKD1 (polycystin 1, transient receptor potential channel interacting): Autosomal dominant polycystic kidney disease (ORPHA:730, occasional)
- VHL (von Hippel-Lindau tumor suppressor): Von Hippel-Lindau disease (ORPHA:892, occasional); von Hippel-Lindau disease (OMIM:193300)
- TMEM216 (transmembrane protein 216): Meckel syndrome (ORPHA:564, occasional)
- IFT140 (intraflagellar transport 140): Autosomal dominant polycystic kidney disease (ORPHA:730, occasional); short-rib thoracic dysplasia 9 with or without polydactyly (OMIM:266920, 1/1)
- NPHP3 (nephrocystin 3): Meckel syndrome 7 (OMIM:267010, 2/12); Renal-Hepatic-Pancreatic Dysplasia 1 (OMIM:208540); Renal-hepatic-pancreatic dysplasia (ORPHA:294415, occasional)
- TMEM67 (transmembrane protein 67): Meckel syndrome (ORPHA:564, occasional)
- CCND1 (cyclin D1): Von Hippel-Lindau disease (ORPHA:892, occasional); von Hippel-Lindau disease (OMIM:193300)
- XPNPEP3 (X-prolyl aminopeptidase 3): nephronophthisis-like nephropathy 1 (OMIM:613159, 1/5)
- DNAJB11 (DnaJ heat shock protein family (Hsp40) member B11): Autosomal dominant polycystic kidney disease (ORPHA:730, occasional)
- TCTN3 (tectonic family member 3): Meckel syndrome (ORPHA:564, occasional)
- CSPP1 (centrosome and spindle pole associated protein 1): Meckel syndrome (ORPHA:564, occasional)
- RPGRIP1L (RPGRIP1 like): Meckel syndrome (ORPHA:564, occasional)
- TXNDC15 (thioredoxin domain containing 15): Meckel syndrome (ORPHA:564, occasional)
- TMEM231 (transmembrane protein 231): Meckel syndrome (ORPHA:564, occasional)
- ALG5 (ALG5 dolichyl-phosphate beta-glucosyltransferase): Autosomal dominant polycystic kidney disease (ORPHA:730, occasional)
- DZIP1L (DAZ interacting zinc finger protein 1 like): Autosomal recessive polycystic kidney disease (ORPHA:731, very rare)
- CEP290 (centrosomal protein 290): Meckel syndrome (ORPHA:564, occasional)
- TCTN2 (tectonic family member 2): Meckel syndrome (ORPHA:564, occasional)
- PKD2 (polycystin 2, transient receptor potential cation channel): Autosomal dominant polycystic kidney disease (ORPHA:730, occasional)
- GLIS3 (GLIS family zinc finger 3): neonatal diabetes mellitus with congenital hypothyroidism (OMIM:610199, occasional)
- RPGRIP1 (RPGR interacting protein 1): Meckel syndrome (ORPHA:564, occasional)
- ALG9 (ALG9 alpha-1,2-mannosyltransferase): Autosomal dominant polycystic kidney disease (ORPHA:730, occasional)
- RBM8A (RNA binding motif protein 8A): thrombocytopenia-absent radius syndrome (OMIM:274000)
- WDR19 (WD repeat domain 19): nephronophthisis 13 (OMIM:614377, 1/6); Senior-Loken syndrome 8 (OMIM:616307, 1/4)
- OFD1 (OFD1 centriole and centriolar satellite protein): orofaciodigital syndrome I (OMIM:311200, 1/7); Orofaciodigital syndrome type 1 (ORPHA:2750, occasional)
- B9D1 (B9 domain containing 1): Meckel syndrome (ORPHA:564, occasional)
- TMEM107 (transmembrane protein 107): Meckel syndrome (ORPHA:564, occasional)
- NEK8 (NIMA related kinase 8): Autosomal dominant polycystic kidney disease (ORPHA:730, occasional); Renal-hepatic-pancreatic dysplasia (ORPHA:294415, occasional)
- PKHD1 (PKHD1 ciliary IPT domain containing fibrocystin/polyductin): polycystic kidney disease 4 (OMIM:263200); Autosomal recessive polycystic kidney disease (ORPHA:731, very rare)
- TCTN1 (tectonic family member 1): Meckel syndrome (ORPHA:564, occasional)
- ZMYM3 (zinc finger MYM-type containing 3): intellectual developmental disorder, X-linked 112 (OMIM:301111, 1/1)

Identifier: HP:0001737
Parent terms: is a Abnormal pancreas morphology
